GO term: nuclear aryl hydrocarbon receptor complex
Species: Sus scrofa
Database: Gene Ontology annotations
Description: An aryl hydrocarbon receptor (AhR) complex found in the nucleus; ; consists of ligand-bound AhR and the aryl hydrocarbon receptor nuclear translocator (ARNT).
Identifier: GO:0034753
Synonyms: nuclear AhR complex; nuclear AHRC
Parent terms: is a aryl hydrocarbon receptor complex; is a nuclear protein-containing complex
Aspect: cellular component
Evidence codes: IEA electronic annotation

Genes annotated directly (2):
- ARNT (aryl hydrocarbon receptor nuclear translocator): is active in, IEA
- AHR (aryl hydrocarbon receptor): is active in, IEA
